DL muscle(WBbt:0008260)
Caenorhabditis elegans, WormEnrichr library Anatomic Associations WormBase 2018

Set type: genes associated with an anatomical structure

Genes (10):
egl-18 elt-6 fkh-2 fozi-1 hlh-1 hlh-8 let-381 lin-12 pes-1 pha-1
